Organism: Gallus gallus
Source: Gene Ontology annotations
Aspect: cellular component
Evidence codes: IBA biological aspect of ancestor; IEA electronic annotation; ISS sequence or structural similarity

Genes annotated directly (2):
- LSG1 (large 60S subunit nuclear export GTPase 1): located in, IEA; ISS
- HABP4 (hyaluronan binding protein 4): located in, IEA; ISS

Genes annotated directly: is active in, IBA | located in, IEA (5):
COIL, TOE1, USPL1, WRAP53, ZPR1

Genes annotated directly: located in, IEA (25):
AK6, ANGEL2, CDK2, DDX46, DKC1, EFTUD2, FRG1BP, GEMIN4, HINFP, HMBOX1, ICE2, LSM10, NOP58, NPAT, OIP5, PRPF3, PRPF4, SART3, SIRAL1, SMN, SMNDC1, SNRPC, TGS1, USH1G, VRK1

Complexes and other annotated entities (6):
- GGN112 snoRNA: located in, IEA
- GGN29 snoRNA: located in, IEA
- GGN44 snoRNA: located in, IEA
- GGN54 snoRNA: located in, IEA
- GGoACA4 small nucleolar RNA: located in, IEA
- GGoACA5 small nucleolar RNA: located in, IEA

GO term: Cajal body
A class of nuclear body, first seen after silver staining by Ramon y Cajal in 1903, enriched in small nuclear ribonucleoproteins, and certain general RNA polymerase II transcription factors; ultrastructurally, they appear as a tangle of coiled, electron-dense threads roughly 0.5 micrometers in diameter; involved in aspects of snRNP biogenesis; the protein coilin serves as a marker for Cajal bodies. Some argue that Cajal bodies are the sites for preassembly of transcriptosomes, unitary particles involved in transcription and processing of RNA.
Identifier: GO:0015030
Synonyms: coiled body
Parent terms: is a nuclear ribonucleoprotein granule
